Set: epithelial cell migration (GO:0010631)
Species: Caenorhabditis elegans
Database: WormEnrichr library Coexpression Predicted GO Biological Process 2018
Set type: genes predicted for the term from their co-expression with genes already linked to it

Genes (200):
tac-1, ife-2, C43E11.9, T13F2.2, sam-4, dnc-4, mlc-4, rpb-7, ZK512.4, ubh-2, F37F2.2, tin-9.1, M02B7.2, drap-1, sox-2, vps-37, sao-1, goa-1, cebp-2, lpd-2, mif-3, ced-10, C33A11.2, mdt-10, tomm-7,
emg-1, arx-2, atg-3, unc-61, kal-1, pas-6, apg-1, tomm-40, copz-1, ceh-16, C34C12.8, rnp-1, cap-1, hpl-1, snu-13, pro-1, sec-61.G, romo-1, nxt-1, mrpl-20, mrps-16, sec-61.B, Y57G11C.33, cox-7C, arf-1,
ccz-1, csc-1, sqv-3, dpy-30, cki-2, cox-17, cox-4, Y54G11A.9, W04C9.2, let-60, arl-8, exc-4, snr-7, snr-5, pole-4, atg-18, C36A4.4, gnrr-2, rfk-1, mlc-5, vhl-1, ZK795.3, flwr-1, popl-4, lmtr-2,
snr-3, Y54E10A.10, rnp-2, mbk-2, unc-50, Y53F4B.14, emc-6, atg-5, gclm-1, Y48A6B.3, C01G10.7, ran-5, pfn-1, sek-3, flh-2, F29A7.6, ubc-20, lsm-4, spcs-1, garr-1, phip-1, rab-14, sod-1, Y22D7AL.10, rab-8,
Y41E3.8, C47G2.3, cni-1, vab-23, arx-6, csn-5, rnf-121, isp-1, cst-1, rab-6.1, arx-7, sgt-1, lsm-3, ltah-1.1, blos-4, snr-1, taf-13, sar-1, hmg-1.1, arx-3, ubc-13, nfyb-1, mrpl-24, ergi-3, F44E2.6,
let-381, pct-1, arx-5, Y74C10AL.2, cox-5A, F25G6.8, lin-26, dnj-9, gna-1, rps-27, clic-1, Y82E9BR.14, let-607, mxl-1, fath-1, knl-3, cup-2, his-72, prx-14, nstp-1, fis-2, frh-1, madf-2, fkb-2, F54E7.9,
aps-2, eif-6, T07A9.12, his-71, mag-1, lsm-8, rpl-38, snr-6, set-29, hsb-1, tram-1, lig-4, C18A3.3, mig-2, rsp-4, F27D4.7, ubc-16, trpp-5, mxl-2, sftb-6, prdx-6, mrpl-55, his-74, F49C12.11, W09G3.8,
vps-28, rer-1, JC8.4, cfim-1, syx-3, cki-1, elof-1, sucl-1, lsm-1, trpp-1, spcs-2, gsp-1, mrps-18A, rnf-5, memb-1, fkb-1, F53E10.6, rps-21, F56B3.11, ddp-1, idi-1, cks-1, snpn-1, cdc-42, zipt-11
